CBLL2 (Cbl proto-oncogene like 2)
Homo sapiens, ChEA3, GTEx co-expression library

Content: the 300 genes whose expression follows the factor's most closely across GTEx samples

Co-expressed genes (300):
FAM47B, ARL13A, ZCCHC13, CASC16, TGIF2LX, C4orf17, KCNU1, ACRV1, SPATA16, LINC00347, DDX53, TSGA13, SSMEM1, DEUP1, CABYR, C1orf185, TSBP1, GK2, SPATA4, LINC00301, EQTN, CXorf66, LYZL1, PPP1R2B, SPATA31G1,
DAB1-AS1, IGSF11-AS1, SPACA1, ADAD1, ADAM32, TPD52L3, SPATA17, ASB17, TTC29, GTSF1, LYZL2, ZBTB20-AS1, FAM47C, MIR663AHG, PABPC3, SUN5, CPXCR1, RNF148, CATSPERT, RGSL1, BTG4, SMAD1-AS2, DDI1, SUN3, ROPN1B,
LINC00635, ADAM30, PDHA2, LINC00658, PPP3R2, KIF2B, LRRC18, PDZD9, PRSS54, INSL6, CT62, CFAP206, BOD1L2, CCER1, ROPN1L, ROPN1, ADAM29, CFAP210, NT5C1B, TEX56P, CHCT1, SOX30, SPACA7, CCDC89, SLIT2-IT1,
LINC00927, CCDC62, TMCO2, C11orf65, CIMIP7, TBATA, FAM217A, FAM170A, CCDC182, CALR3, PHACTR2-AS1, CFAP184, LINC01304, TCP11, PAPOLB, TMCO5A, TSACC, SPATA31F1, LINC01539, H2AP, PRKACG, GK3, FAM24A, SPATA19, TEKT3,
CCDC83, ZPBP, RPL10L, ERICH6, IZUMO2, PDCL2, LINC02369, TEX55, PPP1R2C, TULP2, PGK2, ERICH2, LINC01095, MCHR2-AS1, PP2D1, CDKN3, CYLC2, CCIN, DIAPH3-AS1, ADAM18, IQCM, FTMT, MBD3L1, IL13, PIH1D2,
FBXO24, UBE2DNL, CFAP53, CFAP107, KLHL10, FAM221B, PIPSL, GARIN1B, ACTRT3, RNF113B, CYLC1, SPA17, PSD2-AS1, LARGE-AS1, SLC9B1, ODF2, FAM186B, CCDC54, CATSPERZ, LCA5L, CMTM2, AKAP14, GRM7-AS3, C9orf153, SPATS1,
LYZL4, SLCO6A1, TEX38, TTLL13, RNF32, TTLL5, CCDC27, GGN, MAEL, LINC01744, CFAP97D1, CIMIP4, FREY1, TCP10L, SPMIP2, BRDT, AKAP3, GOT1L1, TMEM202, RNF133, ZC3H11D, CCDC87, MARCHF10, MS4A5, RSPH6A,
CIMIP2C, FAM47A, MARCHF11, RNASE11, LINC01584, LINC01553, LINC01500, CDIPTOSP, LINC00690, HMGB4, SAXO1, FANCD2OS, PRSS55, CATSPER4, SPATA32, RPGRIP1, RGPD4-DT, LINC00851, CNBD1, SPACA3, LINC01350, FNDC11, ZFAND4, GTSF1L, EFCAB6,
DYNLRB2, TSSK4, CT83, GKAP1, PFN4, UBE2U, DRC5, RFPL3S, ACTL7A, BPIFA3, C12orf42, F11-AS1, LINC02901, ACR, LINC01760, CATSPER3, CCDC42, LEMD1, ACSBG2, CCDC110, SPZ1, MS4A6E, LINC01676, ABHD1, GALNTL5,
CIBAR1P2, SPATA46, STARD6, UBE2L5, MROH2B, LINC01491, PRPS1L1, ZNRF4, KDM4D, TMEM270, PLCZ1, TMEM210, CAGE1, TRIML1, MACROD2-AS1, CCDC158, C16orf96, CATSPERH, NUTM1, CCDC196, SPACA4, LRIT1, TTC23L, LINC01191, UBL4B,
TEX35, PACRG-AS2, GARIN2, CCDC136, HDGFL1, TMEM225B, TBC1D21, LINC01718, LRRC27, GARIN3, LINC00616, LINC02492, PRC1-AS1, PROCA1, TXNDC8, CRPPA-AS1, FSCB, LINC01471, DRC10, TSSK1B, AGBL5, ODF1, LDHC, SMKR1, SEPTIN12,
C9orf43, PWRN2, RIBC1, PHF7, OR2H1, DYDC1, GSG1, C1orf56, MISFA, COIL, SPMAP2, CETN1, DNAJC5B, ZBTB20, YBX2, IQUB, CRISP2, CIMAP1C, REC114, TEX51, C10orf53, PPP1R36, ANKRD7, CAPZA3, LINC03156
